Relations of Homo sapiens LGALS3 in curated interaction databases, through Pathway Commons

LGALS3 interacts with ABCB1 (IntAct/BioGRID) [PMID 26186194, 28514442, 33961781]; ABCC1 (BioGRID) [PMID 33961781]; ABCC2 (BioGRID) [PMID 33961781]; ABCC4 (IntAct/BioGRID) [PMID 26186194, 28514442, 33961781]; ABCG2 (BioGRID) [PMID 33961781]; ACAA2 (BioGRID) [PMID 31536960]; ACOT1 (BioGRID) [PMID 31536960]; ACP2 (IntAct/BioGRID) [PMID 26186194, 28514442]; ACTA1 (BioGRID) [PMID 18662664]; ACTA2 (BioGRID) [PMID 24755837]; ADCY3 (IntAct/BioGRID) [PMID 26186194, 28514442, 33961781]; ADCY6 (IntAct/BioGRID) [PMID 26186194, 28514442, 33961781]; ADCY8 (BioGRID) [PMID 33961781]; ADCY9 (IntAct/BioGRID) [PMID 26186194, 28514442, 33961781]; AGPS (BioGRID) [PMID 22939629]; AGR2 (BioGRID) [PMID 30575818]; AHCY (BioGRID) [PMID 24755837]; AHSG (BioGRID) [PMID 33961781]; AK3 (BioGRID) [PMID 31536960]; ALCAM (IntAct/BioGRID) [PMID 24945728, 26186194, 28514442, 33961781]; ANO1 (BioGRID) [PMID 33961781]; APLNR (BioGRID) [PMID 33961781]; APOA1 (BioGRID) [PMID 33961781]; APP (BioGRID) [PMID 21832049]; AQP3 (BioGRID) [PMID 33961781].
LGALS3 interacts with ATG9A (IntAct/BioGRID) [PMID 26186194, 28514442, 33961781]; ATP13A3 (IntAct/BioGRID) [PMID 26186194, 28514442, 33961781]; ATP1A1 (BioGRID) [PMID 24755837]; ATP2B4 (IntAct/BioGRID) [PMID 26186194, 28514442, 33961781]; ATP5F1C (BioGRID) [PMID 24755837]; ATP6V0A1 (BioGRID) [PMID 33961781]; BARD1 (BioGRID) [PMID 22990118, 24755837]; BCL2L14 (IntAct/BioGRID) [PMID 30833792]; BMI1 (IntAct) [PMID 34316702]; BRAF (BioGRID) [PMID 24755837, 26186194, 28514442, 33961781]; BRCA1 (BioGRID) [PMID 24755837]; BRD4 (BioGRID) [PMID 32416067]; BSG (BioGRID) [PMID 24755837]; C11orf87 (BioGRID) [PMID 33961781]; C1GALT1C1 (BioGRID) [PMID 18695044]; C3 (BioGRID) [PMID 33961781]; CACNG1 (BioGRID) [PMID 33961781]; CACNG5 (IntAct/BioGRID) [PMID 28514442, 33961781]; CACNG6 (BioGRID) [PMID 33961781]; CADM1 (BioGRID) [PMID 24755837]; CAPN1 (IntAct/BioGRID) [PMID 26186194, 28514442, 33961781]; CCNF (BioGRID) [PMID 36114006]; CCT3 (BioGRID) [PMID 24755837]; CD109 (IntAct/BioGRID) [PMID 26186194, 28514442, 33961781]; CD44 (BioGRID) [PMID 33961781].
LGALS3 interacts with CD58 (IntAct/BioGRID) [PMID 26186194, 28514442, 33961781]; CD6 (IntAct) [PMID 24945728]; CD63 (IntAct/BioGRID) [PMID 26186194, 28514442, 33961781]; CD68 (BioGRID) [PMID 26186194]; CDC5L (BioGRID) [PMID 24755837]; CDK15 (BioGRID) [PMID 33961781]; CFTR (IntAct/BioGRID) [PMID 17110338]; CHI3L1 (IntAct) [PMID 29427412]; CHMP4C (BioGRID) [PMID 31586073]; CKAP4 (BioGRID) [PMID 24755837]; CLCN3 (IntAct/BioGRID) [PMID 26186194, 28514442, 33961781]; CLCN5 (BioGRID) [PMID 33961781]; CLEC7A (IntAct/DIP) [PMID 24072822]; CLNS1A (BioGRID) [PMID 22939629]; COASY (IntAct/BioGRID) [PMID 26186194, 28514442]; COLEC12 (IntAct/BioGRID) [PMID 26186194, 28514442, 33961781]; COX17 (BioGRID) [PMID 26344197]; CRIP1 (BioGRID) [PMID 26344197]; CRX (IntAct/BioGRID) [PMID 32296183]; CRYZ (BioGRID) [PMID 26344197]; CSNK1A1 (HPRD) [PMID 10961987]; CSNK2A1 (HPRD) [PMID 10961987]; CSNK2A2 (HPRD) [PMID 10961987]; CSPG4 (IntAct/BioGRID) [PMID 26186194, 28514442, 33961781]; CTNNB1 (BioGRID) [PMID 27684187].
LGALS3 interacts with CUBN (HPRD) [PMID 11856751]; CXorf66 (BioGRID) [PMID 33961781]; CYLD (BioGRID) [PMID 27591049]; DBI (BioGRID) [PMID 26344197]; DDOST (BioGRID) [PMID 24755837]; DNAJC13 (BioGRID) [PMID 33961781]; DSTN (BioGRID) [PMID 31536960]; DUT (BioGRID) [PMID 31536960]; ECE1 (IntAct/BioGRID) [PMID 24755837, 28514442, 33961781]; EGFR (IntAct/BioGRID) [PMID 19225046, 21258405, 23956138]; ELMOD1 (BioGRID) [PMID 26186194]; ELN (BioGRID/HPRD) [PMID 10536372]; EMB (IntAct/BioGRID) [PMID 26186194, 28514442, 33961781]; EMP3 (BioGRID) [PMID 33961781]; ENG (IntAct/BioGRID) [PMID 31540324]; ENO1 (BioGRID) [PMID 31536960]; ENPP4 (IntAct/BioGRID) [PMID 26186194, 28514442, 33961781]; ESR1 (IntAct/BioGRID) [PMID 23403292, 31527615]; ESR2 (BioGRID) [PMID 29509190]; FAHD2A (BioGRID) [PMID 31536960]; FBXL4 (IntAct/BioGRID) [PMID 28514442, 33961781]; FBXO6 (IntAct/BioGRID) [PMID 30833792]; FCF1 (IntAct/BioGRID) [PMID 28514442, 33961781]; FCGR2A (BioGRID/HPRD) [PMID 10704522]; FCGR2B (IntAct/DIP) [PMID 24072822].
LGALS3 interacts with FGA (BioGRID) [PMID 33961781]; FGB (BioGRID) [PMID 33961781]; FGG (BioGRID) [PMID 33961781]; FKBP2 (BioGRID) [PMID 31536960]; FLT4 (IntAct/BioGRID) [PMID 26186194, 28514442]; FN1 (IntAct/BioGRID) [PMID 26186194, 28514442, 33961781]; FOXA1 (BioGRID) [PMID 27926873]; FPR1 (BioGRID) [PMID 33961781]; GEMIN2 (HPRD) [PMID 11522829]; GEMIN4 (BioGRID/HPRD) [PMID 11522829]; GLB1 (BioGRID) [PMID 24755837]; GOLGA2 (IntAct/BioGRID) [PMID 25416956]; GOT1 (BioGRID) [PMID 33961781]; GPR151 (BioGRID) [PMID 33961781]; GPR35 (IntAct/BioGRID) [PMID 26186194, 28514442, 33961781]; GPR52 (IntAct/BioGRID) [PMID 26186194, 28514442, 33961781]; GPR55 (IntAct/BioGRID) [PMID 26186194, 28514442, 33961781]; GPR84 (BioGRID) [PMID 33961781]; GSTP1 (BioGRID) [PMID 31536960]; GTF2I (BioGRID) [PMID 18662664]; HBB (BioGRID) [PMID 33961781]; HCN1 (BioGRID) [PMID 33961781]; HDAC6 (BioGRID) [PMID 35676659]; HEBP1 (BioGRID) [PMID 31536960]; HEG1 (IntAct/BioGRID) [PMID 26186194, 28514442, 33961781].
LGALS3 interacts with HRNR (BioGRID) [PMID 24755837]; HSP90AB1 (BioGRID) [PMID 24755837]; HSPA8 (BioGRID) [PMID 32687490]; HTR2C (IntAct/BioGRID) [PMID 28514442, 33961781]; ICAM5 (BioGRID) [PMID 33961781]; IDH2 (BioGRID) [PMID 31536960]; IGBP1 (BioGRID) [PMID 22939629]; IL13RA2 (IntAct) [PMID 29427412]; IL31RA (IntAct/BioGRID) [PMID 28514442, 33961781]; IMPA2 (IntAct/BioGRID) [PMID 30833792]; INCA1 (IntAct/BioGRID) [PMID 32296183]; IPO5 (BioGRID) [PMID 24755837]; IPPK (IntAct/BioGRID) [PMID 28514442, 33961781]; ISOC2 (BioGRID) [PMID 31536960]; ITGA1 (IntAct/BioGRID) [PMID 26186194, 28514442, 33961781]; ITGA2 (IntAct/BioGRID) [PMID 26186194, 28514442, 33961781]; ITGA5 (BioGRID) [PMID 33961781]; ITGB1 (BioGRID) [PMID 24755837, 888800000759]; KCNN4 (BioGRID) [PMID 33961781]; KCTD12 (BioGRID) [PMID 28869606]; KIAA0319L (IntAct/BioGRID) [PMID 26186194, 28514442, 33961781]; KIAA1549 (IntAct/BioGRID) [PMID 24755837, 26186194, 28514442, 33961781]; KIF16B (IntAct/BioGRID) [PMID 32296183]; KPNB1 (BioGRID) [PMID 24755837]; KRAS (BioGRID) [PMID 27684187].
LGALS3 interacts with LAMA1 (IntAct/BioGRID) [PMID 26186194, 28514442, 33961781]; LAMA4 (IntAct/BioGRID) [PMID 26186194, 28514442, 33961781]; LAMB1 (IntAct/BioGRID) [PMID 26186194, 28514442, 33961781]; LAMC1 (BioGRID) [PMID 24755837, 33961781]; LAMP1 (BioGRID) [PMID 24619419, 30404831]; LAMP2 (BioGRID) [PMID 24755837]; LATS1 (BioGRID) [PMID 35941108]; LGALS1 (BioGRID/HPRD) [PMID 11522829, 33961781, 35831314]; LGALS3BP (BioGRID/HPRD) [PMID 1917996, 8390986, 8813152, 9501082, 11146440, 16518858 and 3 more]; LGALS9 (IntAct/BioGRID) [PMID 26186194, 28514442, 33961781]; LGALS9C (IntAct/BioGRID) [PMID 26186194, 28514442, 33961781]; LIM2 (HPRD) [PMID 11532191]; LINC00632 (BioGRID) [PMID 36527092]; LNPEP (IntAct/BioGRID) [PMID 26186194, 28514442, 33961781]; LPAR1 (IntAct/BioGRID) [PMID 26186194, 28514442]; LPAR2 (IntAct/BioGRID) [PMID 28514442, 33961781]; LRRC25 (BioGRID) [PMID 33961781]; MAP1LC3A (BioGRID) [PMID 24619419, 30404831]; MAPK3 (IntAct/BioGRID) [PMID 26496610]; MCAM (BioGRID) [PMID 29741757]; MCCC1 (BioGRID) [PMID 24755837]; MCCC2 (BioGRID) [PMID 24755837]; MCPH1 (BioGRID) [PMID 29150431]; MEFV (BioGRID) [PMID 27693506]; MFAP3 (IntAct/BioGRID) [PMID 26186194, 28514442, 33961781].
LGALS3 interacts with MFSD4A (IntAct/BioGRID) [PMID 28514442, 33961781]; MICA (IntAct) [PMID 21712812]; MLNR (BioGRID) [PMID 33961781]; MMP2 (HPRD) [PMID 7947821]; MMP7 (IntAct) [PMID 20812334]; MPZL1 (IntAct/BioGRID) [PMID 26186194, 28514442, 33961781]; MRC2 (IntAct/BioGRID) [PMID 26186194, 28514442, 33961781]; MSRB2 (BioGRID) [PMID 31536960]; MYC (BioGRID) [PMID 35013218]; MYH10 (BioGRID) [PMID 24755837]; MYL12B (BioGRID) [PMID 24755837]; MYL6 (BioGRID) [PMID 24755837]; MYO1E (BioGRID) [PMID 26344197]; MYOC (BioGRID/HPRD) [PMID 16289162]; NAP1L1 (BioGRID) [PMID 24755837]; NCR3 (IntAct) [PMID 25315772]; NCSTN (BioGRID) [PMID 24755837]; NHLRC2 (BioGRID) [PMID 31594818]; NID2 (IntAct/BioGRID) [PMID 26186194, 28514442, 33961781]; NPTN (BioGRID) [PMID 26186194, 33961781]; OPALIN (BioGRID) [PMID 33961781]; OPTN (BioGRID) [PMID 30404831]; OSTM1 (IntAct/BioGRID) [PMID 26186194, 28514442, 33961781]; P2RY12 (BioGRID) [PMID 26186194]; P2RY6 (IntAct/BioGRID) [PMID 30833792].
LGALS3 interacts with PARK7 (BioGRID) [PMID 31536960]; PARP1 (BioGRID) [PMID 24755837]; PAXIP1 (BioGRID) [PMID 22990118]; PCBP2 (BioGRID) [PMID 26344197]; PCCA (BioGRID) [PMID 24755837]; PDCD1LG2 (BioGRID) [PMID 33961781]; PDCD6IP (IntAct/DIP) [PMID 19706535]; PDHX (BioGRID) [PMID 24755837]; PEBP1 (BioGRID) [PMID 26344197]; PIEZO1 (BioGRID) [PMID 33961781]; PKM (BioGRID) [PMID 31536960]; PLIN3 (BioGRID) [PMID 26344197]; PLPP2 (BioGRID) [PMID 33961781]; POC5 (IntAct) [PMID 30845169]; PODXL (IntAct/BioGRID) [PMID 26186194, 28514442, 33961781]; PPARG (BioGRID) [PMID 30699358]; PPIA (BioGRID) [PMID 31536960]; PPIG (IntAct/BioGRID) [PMID 25416956]; PRDX5 (BioGRID) [PMID 31536960]; PRKN (BioGRID) [PMID 35256949]; PRPF19 (BioGRID) [PMID 24755837]; PRPF8 (BioGRID) [PMID 28515276]; PRR13 (IntAct/BioGRID) [PMID 25416956, 31515488]; PTDSS1 (BioGRID) [PMID 33961781]; PTGFRN (IntAct/BioGRID) [PMID 26186194, 28514442, 33961781].
LGALS3 interacts with PTPN11 (IntAct/BioGRID) [PMID 26186194, 28514442, 33961781]; PTPRA (BioGRID) [PMID 33961781]; PTPRG (BioGRID) [PMID 33961781]; PTPRH (BioGRID) [PMID 28675297]; PTPRJ (IntAct/BioGRID) [PMID 26186194, 28514442, 33961781]; PTPRK (IntAct/BioGRID) [PMID 26186194, 28514442, 33961781]; PTPRO (BioGRID) [PMID 27432908]; PTPRZ1 (IntAct/BioGRID) [PMID 26186194, 28514442, 33961781]; PVR (BioGRID) [PMID 33961781]; PYHIN1 (IntAct/BioGRID) [PMID 26186194, 28514442, 33961781]; RAB11B (BioGRID) [PMID 26186194]; RAB7A (BioGRID) [PMID 24619419]; RAMP3 (BioGRID) [PMID 33961781]; RANBP9 (BioGRID) [PMID 34383978]; RCN1 (BioGRID) [PMID 35831314]; RNF167 (IntAct/BioGRID) [PMID 28514442, 33961781]; RNF4 (BioGRID) [PMID 32521226]; RPL12 (BioGRID) [PMID 24755837]; RPL35 (BioGRID) [PMID 24755837]; RPL7A (BioGRID) [PMID 24755837]; RPS20 (BioGRID) [PMID 24755837]; RRAGB (IntAct/BioGRID) [PMID 26186194, 28514442, 33961781]; RRAGC (IntAct/BioGRID) [PMID 26186194, 28514442, 33961781]; RTN4RL2 (IntAct/BioGRID) [PMID 26186194, 28514442, 33961781]; SCARA3 (IntAct/BioGRID) [PMID 26186194, 28514442, 33961781].
LGALS3 interacts with SDC3 (BioGRID) [PMID 28675297]; SDCBP (BioGRID) [PMID 34225486]; SDK1 (IntAct/BioGRID) [PMID 26186194, 28514442, 33961781]; SDK2 (IntAct/BioGRID) [PMID 26186194, 28514442, 33961781]; SERINC1 (IntAct/BioGRID) [PMID 28514442, 33961781]; SERINC2 (BioGRID) [PMID 26186194]; SERPINH1 (BioGRID) [PMID 24755837]; SEZ6L2 (BioGRID) [PMID 33961781]; SH3BGRL (BioGRID) [PMID 31536960]; SLC11A2 (BioGRID) [PMID 33961781]; SLC12A2 (IntAct/BioGRID) [PMID 24755837, 26186194, 28514442, 33961781]; SLC12A4 (IntAct/BioGRID) [PMID 26186194, 28514442, 33961781]; SLC12A6 (IntAct/BioGRID) [PMID 26186194, 28514442, 33961781]; SLC12A7 (IntAct/BioGRID) [PMID 26186194, 28514442, 33961781]; SLC12A9 (BioGRID) [PMID 33961781]; SLC14A1 (BioGRID) [PMID 33961781]; SLC15A4 (IntAct/BioGRID) [PMID 26186194, 28514442, 32433612, 33961781]; SLC17A5 (BioGRID) [PMID 26186194]; SLC1A3 (BioGRID) [PMID 24755837]; SLC1A5 (BioGRID) [PMID 24755837]; SLC25A5 (BioGRID) [PMID 22939629]; SLC26A2 (IntAct/BioGRID) [PMID 26186194, 28514442, 33961781]; SLC26A6 (BioGRID) [PMID 33961781]; SLC29A1 (BioGRID) [PMID 33961781]; SLC2A7 (BioGRID) [PMID 33961781].
LGALS3 interacts with SLC30A1 (IntAct/BioGRID) [PMID 26186194, 28514442, 33961781]; SLC38A5 (BioGRID) [PMID 33961781]; SLC38A9 (IntAct/BioGRID) [PMID 26186194, 28514442, 33961781]; SLC3A2 (BioGRID) [PMID 24755837, 888800000759]; SLC43A3 (BioGRID) [PMID 33961781]; SLC44A2 (BioGRID) [PMID 33961781]; SLC46A3 (BioGRID) [PMID 26186194]; SLC4A2 (IntAct/BioGRID) [PMID 26186194, 28514442, 33961781]; SLC4A7 (IntAct/BioGRID) [PMID 26186194, 28514442, 33961781]; SLC5A5 (BioGRID) [PMID 33961781]; SLC5A6 (BioGRID) [PMID 33961781]; SLC7A2 (IntAct/BioGRID) [PMID 26186194, 28514442, 33961781]; SLC9A6 (IntAct/BioGRID) [PMID 26186194, 28514442, 33961781]; SLCO1B3 (BioGRID) [PMID 33961781]; SLCO4A1 (BioGRID) [PMID 33961781]; SMN1 (HPRD) [PMID 11522829]; SMN2 (HPRD) [PMID 11522829]; SNCA (BioGRID) [PMID 30404831]; SNRPD1 (BioGRID/HPRD) [PMID 11522829, 35831314]; SNRPD2 (BioGRID) [PMID 35831314]; SNRPD3 (BioGRID) [PMID 35831314]; SOD1 (BioGRID) [PMID 26344197]; SOD2 (BioGRID) [PMID 31536960]; SPN (BioGRID) [PMID 33961781]; SPR (BioGRID) [PMID 26344197].
LGALS3 interacts with SQSTM1 (BioGRID) [PMID 24619419]; SS18L1 (IntAct/BioGRID) [PMID 25416956]; STX17 (BioGRID) [PMID 33961781]; SUFU (HPRD) [PMID 14611647]; SYPL1 (IntAct/BioGRID) [PMID 28514442, 33961781]; TBK1 (BioGRID) [PMID 30404831]; TEX35 (IntAct/BioGRID) [PMID 26186194, 28514442, 33961781]; TF (BioGRID) [PMID 33961781]; TIFAB (IntAct) [PMID 32101751]; TKT (BioGRID) [PMID 31536960]; TM4SF5 (BioGRID) [PMID 33961781]; TMEM160 (BioGRID) [PMID 33961781]; TMEM179B (BioGRID) [PMID 26186194, 33961781]; TMEM182 (IntAct/BioGRID) [PMID 28514442, 33961781]; TMEM219 (IntAct) [PMID 29427412]; TMEM276 (HPRD) [PMID 10745073]; TMEM63A (IntAct/BioGRID) [PMID 26186194, 28514442, 33961781]; TMEM63B (BioGRID) [PMID 33961781]; TMEM63C (BioGRID) [PMID 33961781]; TMEM9 (BioGRID) [PMID 33961781]; TMPO (BioGRID) [PMID 24755837]; TMSB10 (BioGRID) [PMID 26344197]; TRIM16 (BioGRID) [PMID 27693506]; TRIM17 (BioGRID) [PMID 27693506]; TRIM22 (BioGRID) [PMID 27693506].
LGALS3 interacts with TRIM23 (BioGRID) [PMID 27693506]; TRIM26 (BioGRID) [PMID 33869196]; TRIM49 (BioGRID) [PMID 27693506]; TRIM5 (BioGRID) [PMID 27693506]; TRIM6 (BioGRID) [PMID 27693506]; TRIM67 (BioGRID) [PMID 36215168]; TRPM4 (BioGRID) [PMID 33961781]; TSPAN2 (IntAct/BioGRID) [PMID 28514442, 33961781]; TSPAN3 (BioGRID) [PMID 33961781]; TSPAN31 (BioGRID) [PMID 33961781]; TXN (BioGRID) [PMID 26344197]; UBQLN2 (BioGRID) [PMID 33277362]; UMOD (IntAct) [PMID 32045104]; UPF2 (BioGRID) [PMID 35831314]; VAMP2 (BioGRID) [PMID 33961781]; VIM (BioGRID) [PMID 24755837]; VSTM1 (BioGRID) [PMID 33961781]; YWHAZ (BioGRID) [PMID 31536960]; ZFTRAF1 (HPRD) [PMID 10745073]; ZRANB1 (BioGRID) [PMID 35944360].
LGALS3 is in a complex with CSPG4 (CORUM) [PMID 15181153]; GEMIN2 (CORUM) [PMID 11522829]; GEMIN4 (CORUM) [PMID 11522829]; ITGA3 (CORUM) [PMID 15181153]; ITGB1 (CORUM) [PMID 15181153]; LGALS1 (CORUM) [PMID 11522829]; SMN1 (CORUM) [PMID 11522829]; SMN2 (CORUM) [PMID 11522829]; SNRPD1 (CORUM) [PMID 11522829]; SNRPD2 (CORUM) [PMID 11522829]; SNRPD3 (CORUM) [PMID 11522829].